positive regulation of centrosome duplication
Macaca mulatta, Gene Ontology annotations

Any process that increases the frequency, rate or extent of centrosome duplication. Centrosome duplication is the replication of a centrosome, a structure comprised of a pair of centrioles and peri-centriolar material from which a microtubule spindle apparatus is organized.

Identifier: GO:0010825
Parent terms: is a regulation of centrosome duplication; is a positive regulation of cell cycle process
Regulates: positively regulates centrosome duplication
Aspect: biological process
Evidence codes: IEA electronic annotation

Genes annotated directly (3):
- CEP120 (centrosomal protein 120): involved in, IEA
- ROCK2 (Rho associated coiled-coil containing protein kinase 2): involved in, IEA
- CEP295 (centrosomal protein 295): involved in, IEA
